Relations of Homo sapiens CAPN8 in curated interaction databases, through Pathway Commons

CAPN8 interacts with CAPN1 (IntAct/BioGRID) [PMID 28514442, 33961781]; CAST (IntAct/BioGRID) [PMID 28514442, 33961781]; FNTB (IntAct/BioGRID) [PMID 28514442]; KDM8 (BioGRID) [PMID 33961781]; RPS3 (IntAct/BioGRID) [PMID 28514442]; TP53 (BioGRID) [PMID 32807901].